Organism: Homo sapiens
Source: Enrichr library Rare Diseases AutoRIF ARCHS4 Predictions
Set type: genes associated with a disease
Resource: https://amp.pharm.mssm.edu/geneshot/

Genes (200):
ABCA2, ADAM11, ADCY1, ADGRB2, ADGRL1, AGAP2, AK5, APBB1, APLP1, ARNT2, ASPNAT, ATP1A3, ATP2B2, ATP2B3, B3GAT1, BRSK1, BRSK2, BSN, CA10, CA11, CABP1, CACNG7, CADM2, CADM3, CALM1,
CALM3, CAMK2A, CAMK2B, CAMK2N1, CAMKK2, CASKIN1, CCK, CDK5R2, CEND1, CHD5, CHN1, CHRM1, CLIP3, CLSTN3, CNTNAP1, CPLX1, CPLX2, CPNE6, CRTC1, DIRAS1, DIRAS2, DLG4, DLGAP1, DLGAP3, DNAJB2,
DNAJC6, DNM1, DOCK3, ENC1, ENO2, EPB41L1, FAIM2, FAM131B, FAM163B, FBXL16, FBXO41, GABBR1, GABRA1, GABRD, GALNT17, GAS7, GDI1, GNAO1, GPRC5B, GRIN1, GRIN2A, GRIN2C, HAPLN4, HCN2, HPCA,
HPCAL4, IDS, IQSEC3, JPH3, JPH4, KCNA2, KCNC1, KCNC3, KCNH3, KCNJ4, KCNJ9, KCNQ2, KCNS1, KCNT1, KIAA0513, KIF1A, KIF3C, KIF5A, KNDC1, LGI3, LMTK1, LMTK3, LYNX1, MAP1A, MAPK8IP1,
MAPK8IP2, MAPRE3, MAPT, MBP, MTURN, NAPB, NCDN, NCS1, NDRG2, NDRG4, NFASC, NGEF, NPTX1, NPTXR, NRGN, NRXN2, NYAP1, OLFM1, PACSIN1, PAQR6, PCDHGC5, PDZD4, PEX5L, PHF24, PHYHIP,
PIANP, PITPNM3, PKD1, PLEKHB1, PNMA8B, PPFIA3, PPFIA4, PPP2R2C, PPP3R1, PREPL, PRKAR1B, PRRT2, PSD, RAB3A, RAB6B, RAP1GAP, RAPGEF4, RASGRF1, RBFOX1, RBFOX3, RIMS3, RP5-1187M17.10, RPH3A, RUNDC3A, SCAMP5,
SCN2B, SEPTIN3, SEPTIN4, SEPTIN5, SLC12A5, SLC17A7, SLC1A2, SLC22A17, SLC25A23, SLC6A1, SLC6A17, SLC6A7, SLC8A2, SNAP25, SNAP91, SNCB, SNPH, SPTAN1, SPTBN4, SRCIN1, STMN3, STX1B, STXBP1, SULT4A1, SV2A,
SV2B, SYN1, SYN2, SYNGR1, SYNPR, SYP, SYT1, SYT11, TEF, THRA, TMEM130, TMEM151A, TMEM151B, TMEM59L, TMOD2, TPPP, TTBK1, TUBB4A, UNC13A, UNC5A, VAMP2, VSNL1, YWHAG, YWHAH, ZNF365

Set: Infantile convulsions and paroxysmal choreoathetosis familial
